# S-methyl-5-thioribose-1-phosphate isomerase activity

Organism: Sus scrofa
Source: Gene Ontology annotations
Aspect: molecular function
Evidence codes: IBA biological aspect of ancestor; IEA electronic annotation

Catalysis of the reaction: S-methyl-5-thio-alpha-D-ribose 1-phosphate = S-methyl-5-thio-D-ribulose 1-phosphate.

Genes annotated directly (1):
- MRI1 (methylthioribose-1-phosphate isomerase 1): enables, IEA; IBA

Identifier: GO:0046523
Synonyms: 5-methylthioribose-1-phosphate isomerase activity
Parent terms: is a intramolecular oxidoreductase activity, interconverting aldoses and ketoses
